Organism: Homo sapiens
Source: Harmonizome dataset DisGeNET Gene-Disease Associations
Set type: disease
Association: gene-disease associations curated from genetic association studies
Measurement: genetic association by data aggregation from genome-wide association and other genetic association studies

Genes (27):
DGCR2, BMP4, DLG1, SF3B4, RAI1, TUBB6, COL2A1, RLIM, NECTIN1, ARHGAP29, DLX4, MSX1, IRF6, UBB, NEK1, CDH1, TBX1, ESS2, SELENON, TSPAN10, DGCR6, OTX2, DGCR8, GRHL3, TP63,
LAMA1, COMT

Gene set: Velopharyngeal Insufficiency
Inability of velopharyngeal sphincter to sufficiently separate the nasal cavity from the oral cavity during speech. (Human Phenotype Ontology, HP_0000220)
Link: https://www.disgenet.org/browser/0/1/0/C0042454
